Organism: Sus scrofa
Source: Gene Ontology annotations
Aspect: cellular component
Evidence codes: IEA electronic annotation

Genes annotated directly (2):
- ICAM5 (intercellular adhesion molecule 5): located in, IEA
- SCIMP: located in, IEA

GO term: uropod membrane
The portion of the plasma membrane surrounding a uropod.
Identifier: GO:0031259
Synonyms: uropodium membrane
Parent terms: is a cell projection membrane; is a cell trailing edge membrane; part of uropod
